GO term: transcription cis-regulatory region binding
Species: Schizosaccharomyces pombe
Database: Gene Ontology annotations
Description: Binding to a specific sequence of DNA that is part of a regulatory region that controls transcription of that section of the DNA. The transcribed region might be described as a gene, cistron, or operon.
Identifier: GO:0000976
Synonyms: transcription regulatory region sequence-specific DNA binding
Parent terms: is a transcription regulatory region nucleic acid binding; is a sequence-specific double-stranded DNA binding
Child terms with annotated genes: RNA polymerase II transcription regulatory region sequence-specific DNA binding (99); cis-regulatory region sequence-specific DNA binding (99); RNA polymerase III transcription regulatory region sequence-specific DNA binding (6); mitochondrial promoter sequence-specific DNA binding (2); core promoter sequence-specific DNA binding (8); transcription termination site sequence-specific DNA binding (3); intronic transcription regulatory region sequence-specific DNA binding (1); RNA polymerase I transcription regulatory region sequence-specific DNA binding (4)
Aspect: molecular function
Evidence codes: IBA biological aspect of ancestor; IEA electronic annotation; ISO sequence orthology

Genes annotated directly (2):
- stb3 (DNA-binding transcription factor Stb3): enables, ISO
- pap1 (DNA-binding transcription factor, oxidative stress-responsive Pap1/Caf3): enables, IEA; IBA

Genes annotated directly: enables, IBA (7):
- ash2 (Set1C complex and Lid2 complex subunit Ash2-trithorax family)
- hif2 (Set3 complex subunit Hif2)
- reb1 (RNA polymerase I transcription termination factor/ RNA polymerase II transcription factor Reb1)
- sol1 (SWI/SNF complex subunit Sol1)
- SPOM_SPCC965.10 (transcription factor)
- taf2 (TATA-binding protein-associated factor Taf2)
- toe1 (protein toe1)

Further genes annotated to more specific terms (109):
adn3 whi5 ace2 ste11 rpo41 sfc1 SPOM_SPAC2H10.01 mat3-Mc fil1 dbl8 mat1-Mc thi1 deb1 loz1 SPOM_SPCC417.09C php5 SPOM_SPAC1327.01C SPOM_SPBC56F2.05C mbx2 bdp1 rep1 spp27 res1 pho7 mca1
zas1 gsf1 cuf2 iec1 toa1 scr1 ams2 fkh2 taf4 atf1 toe3 res2 SPOM_SPBC1348.12 thi5 pol5 grt1 SPOM_SPAC11D3.17 bur6 SPOM_SPBC530.11C cbf11 rsv1 sfc7 adn2 sen1 ntu2
cuf1 php3 SPOM_SPCC757.04 map1 tbp1 sre2 toe4 rrn11 sep1 SPOM_SPAC25B8.11 SPOM_SPBC1773.16C atf31 ssn6 rrn7 atf21 mbx1 yox1 SPOM_SPCC777.02 rsv2 gaf1 prr1 sfc6 phx1 toe2 cmb1
moc3 teb1 SPOM_SPBC16G5.17 prz1 SPOM_SPAC11D3.11C klf1 hsr1 SPOM_SPCC320.03 zip1 pcr1 rst2 fhl1 cbf12 SPOM_SPAC3C7.04 cha4 fep1 esc1 taf12 hsf1 SPOM_SPBC1773.12 nrm1 SPOM_SPAC1F7.11C SPOM_SPCC18.03 ntu1 mei4
sfp1 cdc10 SPOM_SPAC3H8.08C SPOM_SPAC3F10.12C brf1 prt1 php2 sak1 sre1
